Gene group: Mpv17/pmp22 channel family (PMP22-MPV17)
Species: Drosophila melanogaster
Database: FlyBase gene groups
Identifier: FBgg0001965
Parent terms: subgroup of Non-selective cation channel subunits (NSCC)
Child terms with annotated genes: Mpv17/pmp22 putative mitochondrial channel family (MPV17L) (9); Mpv17/pmp22 putative peroxisomal channel family (PXMP2L) (1)

Mpv17/pmp22 putative mitochondrial channel family (MPV17L) (9):
CG12355, CG14777, CG14778, CG1662, CG32262, CG32263, CG5906, Mpv17, plh

Mpv17/pmp22 putative peroxisomal channel family (PXMP2L) (1):
CG7970
